Organism: Xenopus laevis
Source: Alliance of Genome Resources disease annotations
Evidence codes: IEA electronic annotation

Associated genes (2):
- itpr1.L (inositol 1,4,5-trisphosphate receptor type 1 L homeolog): implicated via orthology, IEA based on ITPR1 (Hsa)
- itpr1.S (inositol 1,4,5-trisphosphate receptor type 1 S homeolog): implicated via orthology, IEA based on ITPR1 (Hsa)

Disease: spinocerebellar ataxia 29
An autosomal dominant cerebellar ataxia that is characterized by progressive ataxia, intellectual disability, dysarthria and ophthalmoplegia, and has material basis in mutation in the ITPR1 gene.
Identifier: DOID:0050978
Synonyms: ACV; aplasia of cerebellar vermis; CEREBELLAR ATAXIA, CONGENITAL NONPROGRESSIVE, AUTOSOMAL DOMINANT; cerebellar ataxia, early-onset, nonprogressive; cerebellar vermis aplasia; CNPCA
Parent terms: is a autosomal dominant cerebellar ataxia
